microRNA set: KIAA1586
Species: Homo sapiens
Database: miEAA, miRTarBase mature

microRNAs (68):
- hsa-let-7b-5p
- hsa-miR-101-3p
- hsa-miR-1193
- hsa-miR-124-5p
- hsa-miR-1250-3p
- hsa-miR-1265
- hsa-miR-1281
- hsa-miR-1304-3p
- hsa-miR-153-5p
- hsa-miR-1914-5p
- hsa-miR-2392
- hsa-miR-25-3p
- hsa-miR-29b-2-5p
- hsa-miR-3145-5p
- hsa-miR-3150a-5p
- hsa-miR-3150b-5p
- hsa-miR-3190-3p
- hsa-miR-32-5p
- hsa-miR-340-5p
- hsa-miR-363-3p
- hsa-miR-367-3p
- hsa-miR-382-3p
- hsa-miR-4485-5p
- hsa-miR-4537
- hsa-miR-455-3p
- hsa-miR-4772-3p
- hsa-miR-495-5p
- hsa-miR-500a-3p
- hsa-miR-508-5p
- hsa-miR-5186
- hsa-miR-548a-5p
- hsa-miR-548ab
- hsa-miR-548ad-5p
- hsa-miR-548ae-5p
- hsa-miR-548ak
- hsa-miR-548am-5p
- hsa-miR-548ap-5p
- hsa-miR-548aq-5p
- hsa-miR-548ar-5p
- hsa-miR-548as-5p
- hsa-miR-548au-5p
- hsa-miR-548av-5p
- hsa-miR-548ay-5p
- hsa-miR-548b-5p
- hsa-miR-548bb-5p
- hsa-miR-548c-5p
- hsa-miR-548d-5p
- hsa-miR-548h-5p
- hsa-miR-548i
- hsa-miR-548j-5p
- hsa-miR-548k
- hsa-miR-548l
- hsa-miR-548o-5p
- hsa-miR-548w
- hsa-miR-548y
- hsa-miR-553
- hsa-miR-559
- hsa-miR-6499-3p
- hsa-miR-6516-5p
- hsa-miR-660-3p
- hsa-miR-6791-3p
- hsa-miR-6829-3p
- hsa-miR-6890-3p
- hsa-miR-767-5p
- hsa-miR-8054
- hsa-miR-8069
- hsa-miR-92a-3p
- hsa-miR-92b-3p
